# TG(20:0/24:1(15Z)/22:5(7Z,10Z,13Z,16Z,19Z))

Organism: Homo sapiens
Source: Harmonizome dataset HMDB Metabolites of Enzymes
Set type: metabolite
Association: protein-metabolite associations by manual literature curation
Measurement: association by literature curation

Genes (34):
APOA1 APOA4 APOA5 APOB APOC3 APOE CD36 CEL CES1 CETP CPT1A CPT1B CPT2 DGAT1 DGAT2 LIPA LIPC LIPE LIPF LIPG LPL MGLL MOGAT1 MOGAT2 MOGAT3
MTTP P4HB PLB1 PNLIP PNLIPRP1 PNLIPRP2 PNPLA3 PNPLA4 SLC27A1

Link: http://www.hmdb.ca/metabolites/HMDB45864
